Transcription factor: ETV6 (ETS variant transcription factor 6)
Species: Homo sapiens
Database: ChEA3 tissue library, prostate
Content: genes co-expressed with the factor in samples of this tissue

Co-expressed genes (299):
GAREM1, CEACAM1, MTUS1, RESF1, SYNJ2, HIVEP2, ELF1, MYO5B, BACE2, CLIC6, MACC1, C3orf52, ZSWIM6, SESTD1, CYLD, AMPD3, ANKRD36C, BIRC3, SIK3, TCP11L2, SMAD3, LYST, ITGB8, FOXO1, HIVEP1,
TAB2, BACH2, NPAS2, ADGRF1, ARHGAP21, CTNND1, IL7, KDM7A, STAT5A, ADAMTS9, MAML2, LMO7, ARHGAP26, CCL2, SUSD6, TNFRSF21, TPM4, PHF11, PSTPIP2, TNFAIP3, RP11-385D13.1, USP53, DOCK9, SAT1, RARRES1,
GCNT3, CDC50B, KIAA1217, ITGAM, ATP5MFP6, ADAD1P2, PDE4B, LCN2, TACSTD2, RP11-689E3.2, TGIF1, CEACAM6, ARID5B, TRAF1, SLC34A2, NXPE2, LRRC4, AKAP13, PLAGL1, ITGA2, RNF213, FBXO32, N4BP1, OTUD4, RGS17P1,
SGPP2, ELK3, APOL6, CHD2, KMT2A, MAPK6P3, MMP7, AIG1P1, DST, NAV2, SOD2, NIPBL, CHD7, RPS2P44, MYZAP, ARAP2, VNN1, GLIS3, CLCF1, SMCO2, ZNF292, RP11-247I13.6, FKBP1AP2, MAST4, KPNA7,
PRDM1, RGCC, DICER1, ATXN7, SNX9, SERTAD2, BCL2, SH3BP4, SP1, WHAMM, MYO5C, IRF2, RP11-530N7.2, SMG1, CXCL17, MARF1, PTGS2, ETS2, CLEC2D, KRT12, ARL14, SLK, MACF1, MUC4, MXD1,
KLF3, CEACAM5, ZHX2, LRCH1, USP31, ARHGAP42, OFD1, PELI1, NCOA3, SLFN5, RFFL, NCOA7, NOP56P3, SLC9C1, KLF5, EDN1, VWA5A, CREB5, RP11-640B6.1, NOL4L, EP300, GABRP, LHFPL2, MED13, LIPM,
HIVEP3, SRGAP1, CYP3A5, WARS1P1, LPAR6, ZFC3H1, CCSER2, GCLM, RPL7P25, RUNX2, RP11-8H2.1, PRRC2C, RP3-389A20.5, BACH1, CFTR, MAP3K8, SLC14A1, ERC1, ANKLE2, WFDC2, INSR, VGLL1, FMN1, TCF7L2, SLC26A4,
XYLT1, RUNX1, FABP5P5, ANO6, VMP1, EMP1, HMOX1, ACVR1, SH3D19, RP11-322D14.1, BHLHE40, NLGN4Y, NR1D1, PPP4R4, CREBBP, AC068491.3, NCCRP1, PTPN21, EPS8, PELI2, ITSN2, AC016549.1, SERPINB4, CFB, KLF6,
FGD6, OR2A3P, CASP4, RNF169, MTRNR2L8, AHR, PGM2L1, GPRC5A, EGR1, PLIN2, SYF2P2, ZBTB7C, CRTC3, GALNT5, FNBP4, SPEN, PITPNC1, UTY, PTPRK, SLMAP, TTC9, RASAL2, RAPGEF2, PRKCH, SLC20A2,
FOXQ1, BRWD3, NFKB1, GSAP, NFAT5, NEURL3, INO80D, NFIL3, FAM107B, NFE2L2, LIPH, GABRE, RASSF9, CLMN, AUTS2, ARID3B, CNOT4, RP11-314N13.10, NHS, SEPTIN7P1, RAB11FIP1P1, ETS1, KRTAP3-1, MED13L, CCDC6,
RASGRP3, GRHL1, IRAK2, TEP1, HIPK3, IL4R, TM4SF1, NEDD9, CD55, RPL36AP33, RSL24D1P8, CD44, SDR42E1, KMT2E, NLRC5, EGR4, RP11-170L3.4, SYNE2, CHD9, MEF2A, LGALS3, GRAMD2B, GCSAM, FBXW10B, CYP2B7P,
RC3H1, CEP95, ANKRD12, RNF152, LAYN, JTBP1, LURAP1L, IFNGR2, ARHGAP17, CD40, CTD-2370N5.3, FRMD4B, EVA1C, NFKBIA, BRD10, CLIP1, SIAH1, TFCP2, CRYBG1, ANKRD22, ALDH1A3, DOCK5, PARP14, LRRFIP1
